Disease: radiation-induced lung injury
Species: Rattus norvegicus
Database: Rat Genome Database disease ontology annotations
Description: This is a disease that features damage to the lungs as a result of exposure to ionizing radiation. In general terms, such damage is divided into early inflammatory damage (radiation pneumonitis) and later complications of chronic scarring (radiation fibrosis). Pulmonary radiation injury is an unavoidable risk of radiation therapy administered to treat thoracic or lung cancer.
Identifier: DOID:9009402
Synonyms: RILI
Parent terms: is a interstitial lung disease; is a Radiation Injuries
Child terms with annotated genes: Radiation Pneumonitis (21)
Evidence codes: ISO sequence orthology

Genes annotated directly (1):
- Nos2 (nitric oxide synthase 2): ISO PMID:24746566

Further genes annotated to more specific terms (21):
Il13, Tnfrsf1a, Hbb-b1, Atm, Ccl22, Sftpd, Ccl17, C3, Mif, Smad3, Alox5, Cblb, Il1b, Ccn2, Nos3, Il6, Il1a, Tnf, C4bpa, Vtn, Tgfb1
